Transcription factor: CEBPA (CCAAT enhancer binding protein alpha)
Species: Homo sapiens
Database: ChEA3 tissue library, other lower GI
Content: genes co-expressed with the factor in samples of this tissue

Co-expressed genes (300):
FOXP4, FGFR3, CRYBA2, GATA6, C2orf72, GPR142, NEURL1, LRP5, INSM1, HNF4A, FEV, FOXF2, ARHGEF10L, PLAGL2, FGFR4, CHST13, OSBP2, EPPK1, ERBB2, CDX2, PTPRF, ISX, CHGA, VSTM2B, FOXA1,
ZFPM1, AC009014.3, NECTIN1, SLC39A5, ARID3A, RFLNA, GPR119, ALDH1B1, BAHCC1, GATA5, B3GNT3, PLEKHA6, SLC9A3, PLEKHG6, USH1C, F7, NKX2-3, PADI2, MYO7A, IL22RA1, EFNA2, HNF1A, PKLR, FOXA3, AC007325.2,
TSPAN7, FOXO6, SIPA1L3, HEPH, MYH14, NRARP, BTBD17, REG4, FBXO2, GRIK4, PRDM16, FRZB, NEUROG3, CIB2, MYO7B, GCG, PITX2, ST14, NOL4L, PRXL2B, PARP1P1, ADGRB2, NCAM1, JPH2, CDHR5,
IGLON5, CELF3, IGSF3, FN3K, RXRA, ABR, COL2A1, MNX1, AMN, EPHB2, WNK2, NEUROD1, UCN3, CAMSAP3, ESPN, NHSL1, NEO1, SSTR5, UNC5CL, MMP15, HNRNPA3P16, HADH, ITLN1, PTK2B, ERBB3,
SOX9, CAMK2N1, STARD10, CDC42EP5, MAPK13, POFUT1, ABCC6, GFRA3, MISP, ALDH18A1, GPR148, RP1-161N10.1, PAX4, ACVR1B, SCT, CMIP, DOK4, CPXM2, ANKRD63, PITX1, ACSS1, TMEM164, CTB-60B18.23, SERPINA1, ENPP7,
CLDN2, MYORG, CRACD, LRATD1, CASR, EPHX2, SLC7A7, SLC7A10, RNF224, TCF21, GRIK5, VIL1, THRA, MUC13, FCGRT, DUSP16, MSNP1, IGSF9B, SCN4B, AKAP1, LGALS2, NHERF1, XPNPEP2, TUBB8P6, HEPACAM2,
P2RX1, PIK3C2B, PRDM11, TNRC18, GNAI2P1, LGALS4, SYT13, ITM2C, CACNA2D2, FZD7, RAP1GAP, CLIC6, FNDC1, PPP1R1A, DYNLL1P3, TMEM238, CHCHD3P1, NUTM2F, MAMDC4, GALNT8, CELP, CGN, CLIC1P1, SCPEP1, SLC6A7,
RAP1BP1, URAD, RP11-350D17.3, MUC2, HPN, SRC, TSPAN18, CFL1P4, KANK4, PKMP2, TMT1B, RP11-286H14.4, NTN1, RPL7P3, AC005014.5, PVR, WIF1, PLPPR3, EFNB1, NEURL1B, SYNPO, AGT, TLE3, H1-10, FMO1,
EEF1A1P15, CYP2S1, SLC22A23, SPANXN3, VILL, MYRF, SSTR3, ZFTA, SNRPGP8, CORO2A, RENBP, EXOC3, SPNS2, DDC, EMILIN1, TTYH2, DENND1A, RGN, EGF, PHRF1, PPP1R12B, RAVER1, TJP2, ST6GAL1, RP11-481K9.4,
VSTM2L, COL16A1, RP11-615I2.3, IGDCC4, CHP2, PRAG1, PPIP5K1, ASB2, HS6ST1P1, OGDH, GPD1, GNA11, C1QL2, RP11-524L6.2, NYNRIN, LCN9, ATP9A, MAB21L2, HMX3, GDNF, TACR2, ZNF219, C19orf84, MUC17, PABPC1P10,
MST1, MYO18A, GDF10, LA16C-3G11.7, IGSF9, EVPL, NACA3P, SLC25A5P8, MELTF, REPIN1, DUSP26, FBRSL1, PI4KA, LMTK1, SCG2, REEP6, THRB, AMH, PRR13P4, SLC27A2, NPY4R2, C1QL1, JADE2, RP11-815J4.5, MYOM3,
HSPD1P2, NYAP1, CNNM4, AC009502.1, SCGN, KCNH2, CALM3, NKX1-2, CERK, LLPAC-136A2.1, ATOH1, TRIM21, KCNK16, SSXP10, PLCB3, RP11-77P16.1, ANGPTL6, CDK18, CASK, MYO1D, CCL25, RSPO2, CHRM4, PPARA, COL4A6
